Organism: Pseudomonas aeruginosa PAO1
Source: Gene Ontology annotations
Aspect: molecular function
Evidence codes: IBA biological aspect of ancestor; IEA electronic annotation

Genes annotated directly (3):
- purN: enables, IEA; IBA
- purT: enables, IEA
- pvdF (pyoverdine synthetase F): enables, IEA; IBA

GO term: phosphoribosylglycinamide formyltransferase activity
Catalysis of the reaction: 10-formyltetrahydrofolate + N1-(5-phospho-D-ribosyl)glycinamide = tetrahydrofolate + N2-formyl-N1-(5-phospho-D-ribosyl)glycinamide.
Identifier: GO:0004644
Parent terms: is a hydroxymethyl-, formyl- and related transferase activity
